# miR-329-3p/362-3p

Organism: Homo sapiens
Source: TargetScan Human 7.2
Method: predicted from conserved seed matches in 3' UTRs; 8mer sites are usually the strongest, then 7mer-m8 and 7mer-A1

Predicted targets whose best site is 7mer-a1 (127):
- AC012215.1
- ADCY9 (adenylate cyclase 9)
- AKIRIN1 (akirin 1)
- ANKFY1 (ankyrin repeat and FYVE domain containing 1)
- ANKRD17 (ankyrin repeat domain 17)
- AP3B1 (adaptor related protein complex 3 subunit beta 1)
- ARL8A (ARF like GTPase 8A)
- ASS1 (argininosuccinate synthase 1)
- ATP6V1C1 (ATPase H+ transporting V1 subunit C1)
- BMERB1 (bMERB domain containing 1)
- BMP2 (bone morphogenetic protein 2)
- C4orf54 (chromosome 4 open reading frame 54)
- CASZ1 (castor zinc finger 1)
- CCNT1 (cyclin T1)
- CDC73 (cell division cycle 73)
- CHST15 (carbohydrate sulfotransferase 15)
- CNNM2 (cyclin and CBS domain divalent metal cation transport mediator 2)
- CSNK2A1 (casein kinase 2 alpha 1)
- CSRNP3 (cysteine and serine rich nuclear protein 3)
- CTNND1 (catenin delta 1)
- DCUN1D3 (defective in cullin neddylation 1 domain containing 3)
- DCX (doublecortin)
- DDX19A (DEAD-box helicase 19A)
- DENND5B (DENN domain containing 5B)
- DGKH (diacylglycerol kinase eta)
- DNAJC5 (DnaJ heat shock protein family (Hsp40) member C5)
- DOK6 (docking protein 6)
- DPYSL2 (dihydropyrimidinase like 2)
- DPYSL5 (dihydropyrimidinase like 5)
- DSTYK (dual serine/threonine and tyrosine protein kinase)
- ELF4 (E74 like ETS transcription factor 4)
- FAM168A (family with sequence similarity 168 member A)
- FAXC (failed axon connections homolog, metaxin like GST domain containing)
- FBN1 (fibrillin 1)
- FBXO41 (F-box protein 41)
- FBXO45 (F-box protein 45)
- FITM2 (fat storage inducing transmembrane protein 2)
- GABRB2 (gamma-aminobutyric acid type A receptor subunit beta2)
- GAS7 (growth arrest specific 7)
- GLUD2 (glutamate dehydrogenase 2)
- HHIP (hedgehog interacting protein)
- HMGN3 (high mobility group nucleosomal binding domain 3)
- HOXA3 (homeobox A3)
- HSPA13 (heat shock protein family A (Hsp70) member 13)
- IPO5 (importin 5)
- JDP2 (Jun dimerization protein 2)
- KCMF1 (potassium channel modulatory factor 1)
- KDM5A (lysine demethylase 5A)
- KIF2A (kinesin family member 2A)
- KIF5A (kinesin family member 5A)
- KMT2D (lysine methyltransferase 2D)
- L1CAM (L1 cell adhesion molecule)
- LBH (LBH regulator of Wnt signaling pathway)
- MATR3 (matrin 3)
- MBD5 (methyl-CpG binding domain protein 5)
- MED14 (mediator complex subunit 14)
- METTL9 (methyltransferase 9, His-X-His N1(pi)-histidine)
- MFSD2A (MFSD2 lysolipid transporter A, lysophospholipid)
- MON2 (MON2 regulator of endosome-to-Golgi trafficking)
- MRRF (mitochondrial ribosome recycling factor)
- MYADM (myeloid associated differentiation marker)
- MYLK (myosin light chain kinase)
- NAA50 (N-alpha-acetyltransferase 50, NatE catalytic subunit)
- NBEAL1 (neurobeachin like 1)
- NCKAP1 (NCK associated protein 1)
- NCOA1 (nuclear receptor coactivator 1)
- NET1 (neuroepithelial cell transforming 1)
- NRF1 (nuclear respiratory factor 1)
- ONECUT2 (one cut homeobox 2)
- OSBPL10 (oxysterol binding protein like 10)
- PABPN1 (poly(A) binding protein nuclear 1)
- PAPPA (pappalysin 1)
- PAX5 (paired box 5)
- PCSK2 (proprotein convertase subtilisin/kexin type 2)
- PDE10A (phosphodiesterase 10A)
- PDE3A (phosphodiesterase 3A)
- PDHB (pyruvate dehydrogenase E1 subunit beta)
- PDS5A (PDS5 cohesin associated factor A)
- PEA15 (proliferation and apoptosis adaptor protein 15)
- PEG10 (paternally expressed 10)
- PFKFB2 (6-phosphofructo-2-kinase/fructose-2,6-biphosphatase 2)
- PHAF1 (phagophore assembly factor 1)
- PMEPA1 (prostate transmembrane protein, androgen induced 1)
- PRKCA (protein kinase C alpha)
- PRUNE2 (prune homolog 2 with BCH domain)
- PTEN (phosphatase and tensin homolog)
- PTPN9 (protein tyrosine phosphatase non-receptor type 9)
- RBM33 (RNA binding motif protein 33)
- RGMB (repulsive guidance molecule BMP co-receptor b)
- RNF214 (ring finger protein 214)
- RNF216 (ring finger protein 216)
- RNF217 (ring finger protein 217)
- SBF1 (SET binding factor 1)
- SERBP1 (SERPINE1 mRNA binding protein 1)
- SIK2 (salt inducible kinase 2)
- SLC23A2 (solute carrier family 23 member 2)
- SLC8A2 (solute carrier family 8 member A2)
- SMAD6 (SMAD family member 6)
- SMARCAD1 (SNF2 related chromatin remodeling ATPase with DExD box 1)
- SOX4 (SRY-box transcription factor 4)
- SP1 (Sp1 transcription factor)
- SPEN (spen family transcriptional repressor)
- SPRING1 (SREBF pathway regulator in golgi 1)
- SSR1 (signal sequence receptor subunit 1)
- SYTL4 (synaptotagmin like 4)
- TAF13 (TATA-box binding protein associated factor 13)
- TIMM10 (translocase of inner mitochondrial membrane 10)
- TLN2 (talin 2)
- TOPBP1 (DNA topoisomerase II binding protein 1)
- TP53INP2 (tumor protein p53 inducible nuclear protein 2)
- TPCN1 (two pore segment channel 1)
- TPRA1 (transmembrane protein adipocyte associated 1)
- TRERF1 (transcriptional regulating factor 1)
- TTC7A (tetratricopeptide repeat domain 7A)
- UNC5D (unc-5 netrin receptor D)
- UNK (unk zinc finger)
- UQCC1 (ubiquinol-cytochrome c reductase complex assembly factor 1)
- VAPA (VAMP associated protein A)
- WDR77 (WD repeat domain 77)
- WNT1 (Wnt family member 1)
- YARS2 (tyrosyl-tRNA synthetase 2)
- ZBTB14 (zinc finger and BTB domain containing 14)
- ZC3H7B (zinc finger CCCH-type containing 7B)
- ZCCHC24 (zinc finger CCHC-type containing 24)
- ZER1 (zyg-11 related cell cycle regulator)
- ZFX (zinc finger protein X-linked)
- ZNF281 (zinc finger protein 281)

Predicted targets whose best site is 7mer-m8 (151):
ABCA12, AC007375.3, AC068987.1, ADAD1, ADAM17, ADRA2B, AGPAT5, AHNAK, AKAP1, ALDOA, ALKBH5, ANKRD52, ARK2C, ASAH2, ATP11A, ATXN1, BAIAP3, BAMBI, BCL7A, BLCAP, BMPR2, BRWD3, BTBD3, CADM1, CAPZB,
CCDC71L, CD177, CD180, CDK12, CELF6, CHD5, CHD7, CHRDL1, CHRM3, CPA4, CRMP1, CUL2, CYB5R2, DAPK1, DLGAP4, DPYSL3, DRC5, DUSP10, DYNLL2, EBPL, EGFLAM, EIF4G1, ENSA, ENTPD7, ERGIC1,
ERI3, ESRRG, FAM204A, FAM53C, FOXK1, G3BP1, GATAD2A, GGA1, GIGYF1, H3-3B, HIPK1, HIPK3, IGDCC3, IL6ST, KCNS2, KCTD11, KHNYN, KLF12, KPNA4, LARP4B, MAP2K6, MAPK1, MCAM, MLST8, MSL1,
MTSS2, N4BP3, NAA15, NDUFAF3, NLGN2, NLK, NNMT, NTPCR, NUFIP2, NUMBL, NXF1, ODR4, OLA1, PAM, PANX2, PAX2, PCDHB16, PHB1, PHB2, PHF21A, PLAT, PMF1-BGLAP, PRDM11, PRKACB, PRP4K,
PRR12, PRR7, PTGR2, RAB6B, RABL3, RBPMS, RIOX2, RNF157, RNF19B, RNF24, RP11-1055B8.7, RP11-422N16.3, RTF1, SACK1F, SEC63, SHLD1, SLC35A1, SLC43A2, SLC44A1, SLC8A1, SLF2, SMAD2, SMNDC1, SMYD1, SNX8,
SOCS7, SOX17, SRGAP3, SRSF4, SSX2IP, SYNGAP1, TADA2A, TARDBP, TGFBI, TIPE3, TNRC6B, TOB2, TSPAN5, UNC45B, USF2, VANGL2, VHL, WDR82, WIPF2, WNT3, ZBTB18, ZC3H10, ZDHHC18, ZDHHC5, ZFHX4,
ZZZ3

Predicted targets whose best site is 8mer (83):
ASXL3 ZBTB35 PCDHA11 PCDHA8 PTPRG ARHGAP21 PTBP2 TMEM178B SSH1 POU2F1 ZBTB39 OPCML PTPRJ FXR2 PPFIA4 PCDHA1 IRF2BPL DDX19B RTL5 DDX6 KDM5C C12orf74 HPR INHBB CSNK1G3
TMEM245 SPCS2 PTPN1 BMF SHB ARL4A RGP1 TATDN2 SLIT2 PCDHA13 PCDHA7 WAPL HP TXLNA KRIT1 LMOD2 TOR3A PDE5A CPEB4 VSX2 BRD4 PCDHA10 PCGF3 BCLAF1 VAMP7
ERH RPE CNOT6L PCDHAC1 PDE4D PCDHA9 NPNT DNMT3A PLAA GPC4 THRB FAT3 PCDHA6 SOCS6 PCDHAC2 PCDHA2 PCDHA3 TRIM33 LHX9 ZBTB20 LINC01620 HACD2 GRIN2B SFXN2 E2F1
PCDHA5 MGAT3 PCDHA12 PRELP SLC6A6 TENT4B DAAM1 PCDHA4
